dITP catabolic process
Bos taurus, Gene Ontology annotations

The chemical reactions and pathways resulting in the breakdown of dITP, a deoxyinosine phosphate compound having a triphosphate group at the 5'-position.

Identifier: GO:0035863
Synonyms: 2'-Deoxyinosine 5'-triphosphate catabolic process; 2'-Deoxyinosine-5'-triphosphate catabolic process; deoxyinosine 5'-triphosphate catabolic process; deoxyinosine triphosphate (2'-deoxyinosine 5'-triphosphate) catabolic process; dITP breakdown; dITP catabolism
Parent terms: is a purine deoxyribonucleotide catabolic process; is a deoxyribonucleoside triphosphate catabolic process; is a purine deoxyribonucleoside triphosphate catabolic process
Aspect: biological process
Evidence codes: ISS sequence or structural similarity

Genes annotated directly (1):
- NUDT16 (nudix hydrolase 16): involved in, ISS
